microvillus assembly
Homo sapiens, Harmonizome dataset GO Biological Process Annotations 2015

Formation of a microvillus, a thin cylindrical membrane-covered projection on the surface of a cell. (Gene Ontology, GO_0030033)

Link: http://amigo.geneontology.org/amigo/term/GO:0030033
Set type: biological process

Genes (17):
- EZR (ezrin)
- FXYD5 (FXYD domain containing ion transport regulator 5)
- KLF5 (KLF transcription factor 5)
- MAP4K4 (mitogen-activated protein kinase kinase kinase kinase 4)
- MINK1 (misshapen like kinase 1)
- MYO1A (myosin IA)
- NHERF1 (NHERF family PDZ scaffold protein 1)
- RAP1A (RAP1A, member of RAS oncogene family)
- RAP1B (RAP1B, member of RAS oncogene family)
- RAP2A (RAP2A, member of RAS oncogene family)
- RAP2B (RAP2B, member of RAS oncogene family)
- RAP2C (RAP2C, member of RAS oncogene family)
- RAPGEF2 (Rap guanine nucleotide exchange factor 2)
- RAPGEF6 (Rap guanine nucleotide exchange factor 6)
- RDX (radixin)
- STK26 (serine/threonine kinase 26)
- TNIK (TRAF2 and NCK interacting kinase)
